Organism: Bos taurus
Source: Gene Ontology annotations
Aspect: molecular function
Evidence codes: IEA electronic annotation; ISS sequence or structural similarity

Genes annotated directly (1):
- NSDHL (NAD(P) dependent steroid dehydrogenase-like): enables, ISS; IEA

GO term: 3-beta-hydroxysteroid dehydrogenase (NAD+)/C4-decarboxylase activity
Catalysis of the reaction: a 3-beta-hydroxysteroid-4-alpha-carboxylate + NAD+ = a 3-oxosteroid + CO2 + NADH.
Identifier: GO:0102175
Parent terms: is a 3-beta-hydroxysteroid dehydrogenase [NAD(P)+]/C4-decarboxylase activity
